ANXIETY AND STRESS-RELATED DISORDERS
Homo sapiens, Enrichr library GWAS Catalog 2025

Set type: genes mapped to variants associated with a trait
Resource: https://www.ebi.ac.uk/gwas

Genes (14):
- ADCY2 (adenylate cyclase 2)
- CNGB3 (cyclic nucleotide gated channel subunit beta 3)
- DNAJC17 (DnaJ heat shock protein family (Hsp40) member C17)
- EDIL3 (EGF like and discoidin domains 3)
- GCHFR (GTP cyclohydrolase I feedback regulator)
- GIGYF2 (GRB10 interacting GYF protein 2)
- KCNJ13 (potassium inwardly rectifying channel subfamily J member 13)
- KNL1 (kinetochore scaffold 1)
- PDE4B (phosphodiesterase 4B)
- PTPRT (protein tyrosine phosphatase receptor type T)
- RAD51 (RAD51 recombinase)
- RMDN3 (regulator of microtubule dynamics 3)
- SDK1 (sidekick cell adhesion molecule 1)
- ZFYVE19 (zinc finger FYVE-type containing 19)
